# distal arthrogryposis type 2A

Organism: Homo sapiens
Source: Rat Genome Database disease ontology annotations
Evidence codes: IAGP association of genotype and phenotype

A Freeman-Sheldon syndrome that has material basis in heterozygous mutation in the MYH3 gene on chromosome 17p13.1.

Genes annotated directly (1):
- MYH3 (myosin heavy chain 3): IAGP from ClinVar; IAGP from OMIM; IAGP from ClinVar PMID:16642020; 3 more

Identifier: DOID:0111605
Synonyms: DA2A; distal arthrogryposis type 2A (Freeman-Sheldon)
Parent terms: is a autosomal dominant disease; is a Freeman-Sheldon syndrome
